ATP5MJ (Homo sapiens): relations recorded in curated interaction databases

ATP5MJ interacts with APOC1 (IntAct/BioGRID) [PMID 32296183]; AQP3 (BioGRID) [PMID 33961781]; BCAR1 (BioGRID) [PMID 33001583]; CIDEB (IntAct/BioGRID) [PMID 32296183]; HTR1B (BioGRID) [PMID 33961781]; MAGEA8 (BioGRID) [PMID 33961781]; MTCH2 (IntAct/BioGRID) [PMID 32296183]; PIN1 (BioGRID) [PMID 18062707]; RAB5A (IntAct/BioGRID) [PMID 31980649]; RIGI (BioGRID) [PMID 32513696]; SEC22B (IntAct/BioGRID) [PMID 30021884]; SLC22A4 (BioGRID) [PMID 33961781]; SPACA1 (BioGRID) [PMID 26186194]; UNK (BioGRID) [PMID 25737280]; VIPR1 (BioGRID) [PMID 33961781].
ATP5MJ is in a complex with ATP5F1A (IntAct) [PMID 14681455, 25938092, 26297831]; ATP5F1B (IntAct) [PMID 14681455, 25938092, 26297831]; ATP5F1C (IntAct) [PMID 14681455, 25938092, 26297831]; ATP5F1D (IntAct) [PMID 14681455, 25938092, 26297831]; ATP5F1E (IntAct) [PMID 14681455, 25938092, 26297831]; ATP5F1EP2 (IntAct) [PMID 14681455, 25938092, 26297831]; ATP5MC1 (IntAct) [PMID 14681455, 25938092, 26297831]; ATP5MC2 (IntAct) [PMID 14681455, 25938092, 26297831]; ATP5MC3 (IntAct) [PMID 14681455, 25938092, 26297831]; ATP5ME (IntAct) [PMID 14681455, 25938092, 26297831]; ATP5MF (IntAct) [PMID 14681455, 25938092, 26297831]; ATP5MG (IntAct) [PMID 14681455, 25938092, 26297831]; ATP5MGL (IntAct) [PMID 14681455, 25938092, 26297831]; ATP5MK (IntAct) [PMID 14681455, 25938092, 26297831]; ATP5PB (IntAct) [PMID 14681455, 25938092, 26297831]; ATP5PD (IntAct) [PMID 14681455, 25938092, 26297831]; ATP5PF (IntAct) [PMID 14681455, 25938092, 26297831]; ATP5PO (IntAct) [PMID 14681455, 25938092, 26297831]; MT-ATP6 (IntAct) [PMID 14681455, 25938092, 26297831]; MT-ATP8 (IntAct) [PMID 14681455, 25938092, 26297831].